positive regulation of receptor internalization
Homo sapiens, Harmonizome dataset GO Biological Process Annotations 2025

Any process that activates or increases the frequency, rate or extent of receptor internalization. (Gene Ontology, GO_0002092)

Link: http://amigo.geneontology.org/amigo/term/GO:0002092
Set type: biological process
Association: gene-biological process associations from curated gene annotations
Measurement: association by literature curation

Genes (25):
- PCSK9 (proprotein convertase subtilisin/kexin type 9)
- INSR (insulin receptor)
- ARRB2 (arrestin beta 2)
- ANGPT1 (angiopoietin 1)
- VEGFA (vascular endothelial growth factor A)
- APELA (apelin receptor early endogenous ligand)
- ATAD1 (ATPase family AAA domain containing 1)
- FMR1 (fragile X messenger ribonucleoprotein 1)
- MAGI2 (membrane associated guanylate kinase, WW and PDZ domain containing 2)
- WNT3A (Wnt family member 3A)
- APLNR (apelin receptor)
- ARRB1 (arrestin beta 1)
- NTF3 (neurotrophin 3)
- PICK1 (protein interacting with PRKCA 1)
- TBC1D5 (TBC1 domain family member 5)
- APLN (apelin)
- SELE (selectin E)
- SFRP4 (secreted frizzled related protein 4)
- EGF (epidermal growth factor)
- GH1 (growth hormone 1)
- CD63 (CD63 molecule)
- APP (amyloid beta precursor protein)
- GREM1 (gremlin 1, DAN family BMP antagonist)
- HAMP (hepcidin antimicrobial peptide)
- AHI1 (Abelson helper integration site 1)
